# Childhood Absence Epilepsy

Organism: Homo sapiens
Source: Enrichr library DisGeNET
Set type: genes associated with a disease
Resource: https://www.disgenet.org

Genes (11):
ABCB1, CACNA1A, CACNA1G, CACNA1H, CACNA1I, CACNA2D2, EFHC1, GABRB3, GABRG2, JRK, KCNK9
